Organism: Caenorhabditis elegans
Source: Gene Ontology annotations
Aspect: biological process
Evidence codes: IBA biological aspect of ancestor; IEA electronic annotation

Genes annotated directly (1):
- rpsa-1: involved in, IBA; IEA

Genes annotated directly: involved in, IBA (5):
- ZC434.4 (Ribosomal RNA-processing protein 7 homolog)
- rps-14
- eral-1 (GTPase Era, mitochondrial)
- F55F8.3 (Periodic tryptophan protein 2 homolog)
- rps-28

Further genes annotated to more specific terms (2):
- F57B10.8 (Activator of basal transcription 1)
- noa-1 (G domain-containing protein)

GO term: ribosomal small subunit assembly
The aggregation, arrangement and bonding together of constituent RNAs and proteins to form the small ribosomal subunit.
Identifier: GO:0000028
Parent terms: is a protein-RNA complex assembly; part of ribosome assembly; part of ribosomal small subunit biogenesis
Child terms with annotated genes: cytosolic small ribosomal subunit assembly (1); mitochondrial small ribosomal subunit assembly (1)
